Organism: Homo sapiens
Source: miEAA, GO Annotations indirect mature

microRNAs (15):
- hsa-miR-214-3p
- hsa-miR-1-3p
- hsa-miR-128-3p
- hsa-miR-766-3p
- hsa-miR-298
- hsa-miR-34a-5p
- hsa-miR-504-5p
- hsa-miR-15b-5p
- hsa-miR-122-5p
- hsa-miR-148b-3p
- hsa-miR-30a-5p
- hsa-miR-148a-3p
- hsa-miR-181a-5p
- hsa-miR-365a-3p
- hsa-miR-7-5p

microRNA set: B cell receptor apoptotic signaling pathway (GO:1990117)
